Organism: Homo sapiens
Source: Harmonizome dataset Kinase Library Serine Threonine Kinome Atlas
Set type: kinase
Association: substrate-kinase associations from high-thorughput phosphoproteomics data
Measurement: protein phosphorylation by PSPA

Genes (100):
- RAPH1 (Ras association (RalGDS/AF-6) and pleckstrin homology domains 1)
- MSN (moesin)
- TTN (titin)
- LRCH2 (leucine rich repeats and calponin homology domain containing 2)
- VDR (vitamin D receptor)
- MAP7D3 (MAP7 domain containing 3)
- PKP1 (plakophilin 1)
- TNNI3 (troponin I3, cardiac type)
- EPS8L2 (EPS8 signaling adaptor L2)
- EGFR (epidermal growth factor receptor)
- EIF2AK2 (eukaryotic translation initiation factor 2 alpha kinase 2)
- HEXIM1 (HEXIM P-TEFb complex subunit 1)
- RPP38 (ribonuclease P/MRP subunit p38)
- PLXNB1 (plexin B1)
- ATP8B1 (ATPase phospholipid transporting 8B1)
- FBXW7 (F-box and WD repeat domain containing 7)
- TACC2 (transforming acidic coiled-coil containing protein 2)
- EPS8 (EGFR pathway substrate 8, signaling adaptor)
- IRS1 (insulin receptor substrate 1)
- TRPV6 (transient receptor potential cation channel subfamily V member 6)
- MARCKSL1 (MARCKS like 1)
- MRE11 (MRE11 double strand break repair nuclease)
- VRK1 (VRK serine/threonine kinase 1)
- CCDC85C (coiled-coil domain containing 85C)
- ERBB2 (erb-b2 receptor tyrosine kinase 2)
- SHC1 (SHC adaptor protein 1)
- FRMD4B (FERM domain containing 4B)
- F11R (F11 receptor)
- STK39 (serine/threonine kinase 39)
- KCNQ2 (potassium voltage-gated channel subfamily Q member 2)
- KCNQ3 (potassium voltage-gated channel subfamily Q member 3)
- MYH2 (myosin heavy chain 2)
- MYH1 (myosin heavy chain 1)
- PARVB (parvin beta)
- PARVA (parvin alpha)
- GIPC1 (GIPC PDZ domain containing family member 1)
- ZNF687 (zinc finger protein 687)
- MSH6 (mutS homolog 6)
- STK26 (serine/threonine kinase 26)
- PTGDR2 (prostaglandin D2 receptor 2)
- RDX (radixin)
- PA2G4 (proliferation-associated 2G4)
- MSX2 (msh homeobox 2)
- S1PR1 (sphingosine-1-phosphate receptor 1)
- SYK (spleen associated tyrosine kinase)
- PLEKHA5 (pleckstrin homology domain containing A5)
- MYH13 (myosin heavy chain 13)
- RASAL3 (RAS protein activator like 3)
- SLC12A5 (solute carrier family 12 member 5)
- ACAP1 (ArfGAP with coiled-coil, ankyrin repeat and PH domains 1)
- KDM1A (lysine demethylase 1A)
- HNRNPA3 (heterogeneous nuclear ribonucleoprotein A3)
- HNRNPA1 (heterogeneous nuclear ribonucleoprotein A1)
- FGG (fibrinogen gamma chain)
- RICTOR (RPTOR independent companion of MTOR complex 2)
- PHF2 (PHD finger protein 2)
- PEBP1 (phosphatidylethanolamine binding protein 1)
- PFKP (phosphofructokinase, platelet)
- RPL4 (ribosomal protein L4)
- FEN1 (flap structure-specific endonuclease 1)
- FHDC1 (FH2 domain containing 1)
- NLGN4X (neuroligin 4 X-linked)
- H1-2 (H1.2 linker histone, cluster member)
- CYTH2 (cytohesin 2)
- FHOD1 (formin homology 2 domain containing 1)
- SYT6 (synaptotagmin 6)
- GSDME (gasdermin E)
- ILF3 (interleukin enhancer binding factor 3)
- ADAM10 (ADAM metallopeptidase domain 10)
- ADCY2 (adenylate cyclase 2)
- RASA1 (RAS p21 protein activator 1)
- EZR (ezrin)
- SLK (STE20 like kinase)
- TPD52L2 (TPD52 like 2)
- DAPK3 (death associated protein kinase 3)
- MAP3K11 (mitogen-activated protein kinase kinase kinase 11)
- RALA (RAS like proto-oncogene A)
- CASR (calcium sensing receptor)
- TTF1 (transcription termination factor 1)
- BRAF (B-Raf proto-oncogene, serine/threonine kinase)
- FOXG1 (forkhead box G1)
- NOLC1 (nucleolar and coiled-body phosphoprotein 1)
- TP53 (tumor protein p53)
- DGKG (diacylglycerol kinase gamma)
- MYL9 (myosin light chain 9)
- STK38 (serine/threonine kinase 38)
- PTPN6 (protein tyrosine phosphatase non-receptor type 6)
- KCNH2 (potassium voltage-gated channel subfamily H member 2)
- REEP3 (receptor accessory protein 3)
- MYOD1 (myogenic differentiation 1)
- MARCKS (myristoylated alanine rich protein kinase C substrate)
- REV3L (REV3 like, DNA directed polymerase zeta catalytic subunit)
- NSD1 (nuclear receptor binding SET domain protein 1)
- LIG3 (DNA ligase 3)
- CARD9 (caspase recruitment domain family member 9)
- BLVRA (biliverdin reductase A)
- NOP56 (NOP56 ribonucleoprotein)
- JUP (junction plakoglobin)
- LIMK2 (LIM domain kinase 2)
- GMPR2 (guanosine monophosphate reductase 2)

Gene list: MST3
serine/threonine kinase 24. This gene encodes a serine/threonine protein kinase that functions upstream of mitogen-activated protein kinase (MAPK) signaling. The encoded protein is cleaved into two chains by caspases; the N-terminal fragment (MST3/N) translocates to the nucleus and promotes programmed cells death. There is a pseudogene for this gene on chromosome X. Alternative splicing results in multiple transcript variants. [provided by RefSeq, Nov 2013] (NCBI Entrez Gene Database, 8428)
